Disease: Meckel syndrome 13
Species: Caenorhabditis elegans
Database: Alliance of Genome Resources disease annotations
Description: A Meckel syndrome that is characterized by occipital encephalocele, polydactyly, polycystic kidneys, micrognathia, contractures, and perinatal lethality and that has material basis in homozygous or compound heterozygous mutation in the TMEM107 gene on chromosome 17p13.
Identifier: DOID:0080253
Synonyms: Meckel syndrome, type 13; MKS13
Parent terms: is a autosomal recessive disease; is a Meckel syndrome; is a polycystic kidney disease; is a polydactyly; is a Encephalocele
Evidence codes: IEA electronic annotation

Associated genes (1):
- tmem-107 (Transmembrane protein 107): implicated via orthology, IEA based on TMEM107 (Hsa)
